ZNF696
Homo sapiens, miEAA, miRTarBase mature

microRNAs (7):
- hsa-miR-26b-5p
- hsa-miR-3149
- hsa-miR-411-5p
- hsa-miR-4735-5p
- hsa-miR-5680
- hsa-miR-6890-5p
- hsa-miR-877-3p
